Organism: Homo sapiens
Source: Human Protein Atlas

Genes (269):
- ACADS: (cell type enhanced, 141.8 nCPM)
- ADGRG7: (cell type enhanced, 13.8 nCPM)
- ADH1C: (cell type enhanced, 116.6 nCPM)
- ADSL: (cell type enhanced, 30.9 nCPM)
- AGMAT: (cell type enhanced, 38.2 nCPM)
- AGR2: (cell type enhanced, 1534.2 nCPM)
- AGR3: (cell type enhanced, 499.6 nCPM)
- AIFM3: (cell type enhanced, 5.5 nCPM)
- ALDH1B1: (cell type enhanced, 139.6 nCPM)
- ANKRD40CL (ANKRD40 C-terminal like): (cell type enhanced, 27.1 nCPM)
- ANO9: (cell type enhanced, 49.2 nCPM)
- ARHGAP8: (cell type enhanced, 13.2 nCPM)
- ARL14: (cell type enhanced, 65.0 nCPM)
- ARPC4-TTLL3: (cell type enhanced, 15.5 nCPM)
- ARSL (arylsulfatase L): (cell type enhanced, 105.8 nCPM)
- ASCL5: (cell type enhanced, 1.5 nCPM)
- ATP2C2: (cell type enhanced, 211.5 nCPM)
- ATP5MC1: (cell type enhanced, 633.2 nCPM)
- AXIN2: (cell type enhanced, 34.1 nCPM)
- B3GNT7: (cell type enhanced, 194.8 nCPM)
- BATF2: (cell type enhanced, 12.0 nCPM)
- BCL2L15: (cell type enhanced, 38.5 nCPM)
- BNIP5: (cell type enhanced, 93.0 nCPM)
- BTNL3 (butyrophilin like 3): (cell type enhanced, 28.3 nCPM)
- C9orf152: (cell type enhanced, 87.7 nCPM)
- CASP6: (cell type enhanced, 101.4 nCPM)
- CBLC: (cell type enhanced, 82.7 nCPM)
- CCL15: (cell type enhanced, 3.9 nCPM)
- CCL25: (group enriched, 329.0 nCPM)
- CDCA7: (cell type enhanced, 206.7 nCPM)
- CDH17: (cell type enhanced, 219.3 nCPM)
- CDHR1: (cell type enhanced, 84.7 nCPM)
- CDT1: (cell type enhanced, 38.1 nCPM)
- CDX1: (cell type enhanced, 263.6 nCPM)
- CDX2: (cell type enhanced, 219.3 nCPM)
- CEACAM16: (cell type enhanced, 2.1 nCPM)
- CENPV: (cell type enhanced, 96.2 nCPM)
- CERS6: (cell type enhanced, 774.5 nCPM)
- CES3: (cell type enhanced, 34.2 nCPM)
- CFTR: (cell type enhanced, 290.2 nCPM)
- CHCHD10: (cell type enhanced, 699.9 nCPM)
- CHDH: (cell type enhanced, 69.7 nCPM)
- CHP2 (calcineurin like EF-hand protein 2): (cell type enhanced, 136.1 nCPM)
- CHST5: (cell type enhanced, 8.2 nCPM)
- CIST1: (cell type enhanced, 41.0 nCPM)
- CKMT1A: (cell type enhanced, 83.3 nCPM)
- CKMT1B: (cell type enhanced, 99.3 nCPM)
- CLDN15: (cell type enhanced, 121.0 nCPM)
- CLDN3: (cell type enhanced, 1410.9 nCPM)
- CLRN3: (cell type enhanced, 44.6 nCPM)
- CMBL: (cell type enhanced, 153.4 nCPM)
- COX5A: (cell type enhanced, 1034.6 nCPM)
- COX6A1: (cell type enhanced, 169.5 nCPM)
- COXFA4L3: (cell type enhanced, 1312.7 nCPM)
- CPA6: (cell type enhanced, 263.0 nCPM)
- CYC1: (cell type enhanced, 468.6 nCPM)
- CYP2W1: (cell type enhanced, 32.5 nCPM)
- DCTPP1: (cell type enhanced, 155.7 nCPM)
- DDX47: (cell type enhanced, 7.6 nCPM)
- DHPS (deoxyhypusine synthase): (cell type enhanced, 29.2 nCPM)
- DISP2: (cell type enhanced, 13.5 nCPM)
- DMBT1: (cell type enhanced, 135.1 nCPM)
- DNAJC22: (cell type enhanced, 27.8 nCPM)
- DQX1: (cell type enhanced, 9.5 nCPM)
- EDN1 (endothelin 1): (cell type enhanced, 294.4 nCPM)
- EEF1A1: (cell type enhanced, 5147.5 nCPM)
- EEF1G: (cell type enhanced, 89.1 nCPM)
- EFNA2: (cell type enhanced, 29.2 nCPM)
- EIF4EBP3: (cell type enhanced, 23.6 nCPM)
- EIF5AL1: (cell type enhanced, 36.1 nCPM)
- ELL3: (cell type enhanced, 1.0 nCPM)
- ENSG00000111780: (cell type enhanced, 30.4 nCPM)
- ENSG00000262660: (cell type enhanced, 31.5 nCPM)
- ENSG00000267261: (cell type enhanced, 14.4 nCPM)
- ENSG00000267952: (cell type enhanced, 2.5 nCPM)
- ENSG00000273047: (cell type enhanced, 2.8 nCPM)
- ENSG00000290318: (cell type enhanced, 3.6 nCPM)
- EPCAM: (cell type enhanced, 1605.1 nCPM)
- EPHB2: (cell type enhanced, 337.1 nCPM)
- EPHB3: (cell type enhanced, 76.4 nCPM)
- EPS8L3: (cell type enhanced, 90.3 nCPM)
- ERN2: (cell type enhanced, 68.7 nCPM)
- ETHE1: (cell type enhanced, 296.8 nCPM)
- F2RL1: (cell type enhanced, 67.3 nCPM)
- FCGRT: (cell type enhanced, 525.3 nCPM)
- FERMT1: (cell type enhanced, 117.2 nCPM)
- FGFR4: (cell type enhanced, 42.7 nCPM)
- FOXA3: (cell type enhanced, 62.6 nCPM)
- FOXD2: (cell type enhanced, 16.6 nCPM)
- FZD5: (cell type enhanced, 47.6 nCPM)
- GABARAP: (cell type enhanced, 212.7 nCPM)
- GAL3ST2: (cell type enhanced, 4.0 nCPM)
- GATD3: (cell type enhanced, 35.0 nCPM)
- GDF15: (cell type enhanced, 610.3 nCPM)
- GGT6: (cell type enhanced, 67.9 nCPM)
- GINS2 (GINS complex subunit 2): (cell type enhanced, 55.3 nCPM)
- GJB1: (cell type enhanced, 63.3 nCPM)
- GMNN: (cell type enhanced, 250.5 nCPM)
- GPA33: (cell type enhanced, 78.6 nCPM)
- GPR15LG: (cell type enhanced, 262.8 nCPM)
- GPR160: (cell type enhanced, 293.5 nCPM)
- GPR35: (cell type enhanced, 38.1 nCPM)
- GPX2: (cell type enhanced, 579.0 nCPM)
- GSTM4: (cell type enhanced, 78.3 nCPM)
- GUCY2C: (cell type enhanced, 118.7 nCPM)
- H4C11 (H4 clustered histone 11): (cell type enhanced, 7.7 nCPM)
- HAUS4: (cell type enhanced, 45.7 nCPM)
- HEPH: (cell type enhanced, 98.7 nCPM)
- HES1: (cell type enhanced, 1531.2 nCPM)
- HMGCS2: (cell type enhanced, 407.2 nCPM)
- HNF1A (HNF1 homeobox A): (cell type enhanced, 11.0 nCPM)
- HNF4A: (cell type enhanced, 432.7 nCPM)
- HNF4G: (cell type enhanced, 253.4 nCPM)
- HNRNPA1L3: (cell type enhanced, 64.2 nCPM)
- HOXA13: (cell type enhanced, 11.8 nCPM)
- HOXA9: (cell type enhanced, 26.1 nCPM)
- HOXB13: (cell type enhanced, 57.5 nCPM)
- HOXD1: (cell type enhanced, 31.9 nCPM)
- HOXD13: (cell type enhanced, 6.7 nCPM)
- HPDL: (cell type enhanced, 19.0 nCPM)
- HSD3B7: (cell type enhanced, 26.0 nCPM)
- HTR4: (cell type enhanced, 130.6 nCPM)
- IHH: (cell type enhanced, 26.6 nCPM)
- IL17RE: (cell type enhanced, 48.6 nCPM)
- IMPDH2: (cell type enhanced, 139.6 nCPM)
- IQCM: (cell type enhanced, 29.7 nCPM)
- ISX: (cell type enhanced, 24.5 nCPM)
- ITM2C: (cell type enhanced, 635.1 nCPM)
- KCNE3: (cell type enhanced, 45.2 nCPM)
- KCNV1: (cell type enhanced, 3.7 nCPM)
- KIF12: (cell type enhanced, 47.0 nCPM)
- KLK15: (cell type enhanced, 5.5 nCPM)
- KRTCAP3: (cell type enhanced, 190.7 nCPM)
- LCT: (cell type enhanced, 2.4 nCPM)
- LEFTY1 (left-right determination factor 1): (cell type enhanced, 384.2 nCPM)
- LGALS2: (cell type enhanced, 316.8 nCPM)
- LGALS4: (cell type enhanced, 2114.9 nCPM)
- LGALS9: (cell type enhanced, 115.9 nCPM)
- LGR5: (group enriched, 239.7 nCPM)
- LRATD1: (cell type enhanced, 203.7 nCPM)
- LRRC19: (cell type enhanced, 23.9 nCPM)
- LRRC31: (cell type enhanced, 15.8 nCPM)
- MALRD1: (cell type enhanced, 349.9 nCPM)
- MARCKSL1: (cell type enhanced, 558.6 nCPM)
- MARVELD3: (cell type enhanced, 69.1 nCPM)
- MICOS10: (cell type enhanced, 262.7 nCPM)
- MISP: (cell type enhanced, 135.8 nCPM)
- MLXIP: (cell type enhanced, 85.8 nCPM)
- MNX1: (cell type enhanced, 26.5 nCPM)
- MOGAT2: (cell type enhanced, 21.4 nCPM)
- MOGAT3: (cell type enhanced, 13.6 nCPM)
- MPST: (cell type enhanced, 312.8 nCPM)
- MRM1: (cell type enhanced, 5.5 nCPM)
- MRPL12: (cell type enhanced, 11.9 nCPM)
- MRPL38: (cell type enhanced, 14.1 nCPM)
- MRPL46: (cell type enhanced, 19.0 nCPM)
- MT-ND2: (cell type enhanced, 14079.5 nCPM)
- MT1E: (cell type enhanced, 2105.1 nCPM)
- MT1F: (cell type enhanced, 682.3 nCPM)
- MTFP1 (mitochondrial fission process 1): (cell type enhanced, 39.5 nCPM)
- MTMR11: (cell type enhanced, 51.3 nCPM)
- MUC12: (cell type enhanced, 393.8 nCPM)
- MUC13 (mucin 13, cell surface associated): (cell type enhanced, 193.4 nCPM)
- MUC3A: (cell type enhanced, 162.3 nCPM)
- MUTYH: (cell type enhanced, 8.4 nCPM)
- MYB: (cell type enhanced, 83.8 nCPM)
- MYO7B: (cell type enhanced, 68.3 nCPM)
- NAT2: (cell type enhanced, 6.1 nCPM)
- NDUFA13: (cell type enhanced, 262.1 nCPM)
- NDUFV2: (cell type enhanced, 115.1 nCPM)
- NGEF: (cell type enhanced, 46.1 nCPM)
- NHERF4: (cell type enhanced, 25.7 nCPM)
- NOP2: (cell type enhanced, 7.0 nCPM)
- NOS2: (cell type enhanced, 26.2 nCPM)
- NOX1: (group enriched, 107.3 nCPM)
- NOXO1: (cell type enhanced, 29.5 nCPM)
- NR1I2: (cell type enhanced, 13.6 nCPM)
- NR5A2: (cell type enhanced, 220.7 nCPM)
- NRARP: (cell type enhanced, 127.8 nCPM)
- NXPE1: (group enriched, 307.9 nCPM)
- NXPE2: (cell type enhanced, 8.7 nCPM)
- NXPE4: (group enriched, 127.3 nCPM)
- OLFM4: (cell type enhanced, 3771.2 nCPM)
- OOEP: (cell type enhanced, 1614.8 nCPM)
- OTC: (cell type enhanced, 23.7 nCPM)
- OXER1: (cell type enhanced, 4.6 nCPM)
- PDE4C: (cell type enhanced, 8.5 nCPM)
- PIGR: (cell type enhanced, 3464.7 nCPM)
- PIMREG: (cell type enhanced, 6.0 nCPM)
- PLCB3: (cell type enhanced, 48.6 nCPM)
- PLEK2: (cell type enhanced, 51.8 nCPM)
- POF1B: (cell type enhanced, 159.6 nCPM)
- PPP1R14D: (cell type enhanced, 71.6 nCPM)
- PPP1R1B: (cell type enhanced, 458.0 nCPM)
- PRAC1: (group enriched, 658.1 nCPM)
- PRAC2: (cell type enhanced, 21.4 nCPM)
- PRDX5: (cell type enhanced, 1543.6 nCPM)
- PRR15L: (cell type enhanced, 105.7 nCPM)
- PTGDR: (cell type enhanced, 48.1 nCPM)
- PWP2: (cell type enhanced, 4.9 nCPM)
- PYCR1: (cell type enhanced, 50.9 nCPM)
- QTRT1: (cell type enhanced, 280.5 nCPM)
- R3HDML (R3H domain containing like): (cell type enhanced, 16.4 nCPM)
- RARRES2: (cell type enhanced, 470.6 nCPM)
- RASSF10: (cell type enhanced, 11.3 nCPM)
- RBBP8NL: (cell type enhanced, 27.0 nCPM)
- RDH5: (cell type enhanced, 3.4 nCPM)
- RGMB: (cell type enhanced, 265.7 nCPM)
- RHPN2: (cell type enhanced, 315.6 nCPM)
- RNASE4: (cell type enhanced, 41.8 nCPM)
- RNASEH2A: (cell type enhanced, 8.7 nCPM)
- RNF186: (cell type enhanced, 128.6 nCPM)
- RPL17: (cell type enhanced, 725.7 nCPM)
- RPL26: (cell type enhanced, 6397.2 nCPM)
- RPL31: (cell type enhanced, 5016.4 nCPM)
- RPL36A: (cell type enhanced, 2482.5 nCPM)
- RPL39: (cell type enhanced, 1878.5 nCPM)
- RPS10: (cell type enhanced, 2419.2 nCPM)
- RPS17 (ribosomal protein S17): (cell type enhanced, 3299.6 nCPM)
- RPS25: (cell type enhanced, 3021.1 nCPM)
- RPS29 (ribosomal protein S29): (cell type enhanced, 7439.5 nCPM)
- SACK1E: (cell type enhanced, 72.4 nCPM)
- SAMD13: (cell type enhanced, 45.3 nCPM)
- SATB2: (cell type enhanced, 319.3 nCPM)
- SELENBP1: (cell type enhanced, 375.8 nCPM)
- SELENOH: (cell type enhanced, 114.3 nCPM)
- SEMA4G (semaphorin 4G): (cell type enhanced, 30.0 nCPM)
- SLC12A2: (cell type enhanced, 983.9 nCPM)
- SLC25A10: (cell type enhanced, 43.2 nCPM)
- SLC28A2: (cell type enhanced, 31.7 nCPM)
- SLC38A5: (cell type enhanced, 27.3 nCPM)
- SLC39A2: (cell type enhanced, 6.4 nCPM)
- SLC6A7: (cell type enhanced, 21.5 nCPM)
- SLC9A2 (solute carrier family 9 member A2): (cell type enhanced, 77.6 nCPM)
- SMIM31: (cell type enhanced, 53.6 nCPM)
- SMIM32: (group enriched, 16.5 nCPM)
- SMOC2 (SPARC related modular calcium binding 2): (cell type enhanced, 429.3 nCPM)
- SMPDL3B: (cell type enhanced, 40.3 nCPM)
- SNRPD3: (cell type enhanced, 67.1 nCPM)
- SNX15: (cell type enhanced, 6.3 nCPM)
- SPIRE2: (cell type enhanced, 95.2 nCPM)
- SQOR: (cell type enhanced, 178.7 nCPM)
- STAP2: (cell type enhanced, 127.4 nCPM)
- STEAP1B: (cell type enhanced, 775.6 nCPM)
- SUCLG1: (cell type enhanced, 398.2 nCPM)
- SYT13: (cell type enhanced, 38.8 nCPM)
- TAC3: (cell type enhanced, 13.4 nCPM)
- TACO1 (translational activator of cytochrome c oxidase I): (cell type enhanced, 14.2 nCPM)
- TCEA3: (cell type enhanced, 151.2 nCPM)
- TERT: (cell type enhanced, 2.7 nCPM)
- TK1: (cell type enhanced, 69.4 nCPM)
- TM4SF5: (cell type enhanced, 56.9 nCPM)
- TMEM106C: (cell type enhanced, 171.1 nCPM)
- TMEM141: (cell type enhanced, 37.3 nCPM)
- TMEM171: (cell type enhanced, 52.1 nCPM)
- TMEM176A: (cell type enhanced, 182.5 nCPM)
- TMEM236: (cell type enhanced, 44.1 nCPM)
- TNFRSF11A: (cell type enhanced, 66.5 nCPM)
- TOR4A: (cell type enhanced, 27.3 nCPM)
- TRABD2A: (cell type enhanced, 198.3 nCPM)
- TSPAN8: (cell type enhanced, 2165.8 nCPM)
- UGT2B17: (group enriched, 140.4 nCPM)
- URAD: (cell type enhanced, 55.9 nCPM)
- USH1C: (cell type enhanced, 114.3 nCPM)
- UTS2 (urotensin 2): (cell type enhanced, 8.4 nCPM)
- VDR: (cell type enhanced, 147.4 nCPM)
- VIL1: (cell type enhanced, 167.2 nCPM)
- WNK4: (cell type enhanced, 33.5 nCPM)
- ZNF296: (cell type enhanced, 28.5 nCPM)

Gene class: Elevated expression in Enteric stem cells (cell type)
